microRNA set: L-alanine:2-oxoglutarate aminotransferase activity (GO:0004021)
Species: Homo sapiens
Database: miEAA, GO Annotations indirect mature

microRNAs (19):
hsa-miR-4783-3p, hsa-miR-6884-5p, hsa-miR-6720-5p, hsa-miR-6741-3p, hsa-miR-4738-5p, hsa-miR-6762-3p, hsa-miR-155-5p, hsa-miR-320a-3p, hsa-miR-6845-3p, hsa-miR-485-5p, hsa-miR-6512-3p, hsa-miR-3190-3p, hsa-miR-1909-5p, hsa-miR-6866-5p, hsa-miR-3911, hsa-miR-6833-5p, hsa-miR-5093, hsa-miR-7110-3p, hsa-miR-27a-3p
